Scap
Mus musculus, miEAA, miRTarBase mature

microRNAs (3):
- mmu-miR-29b-3p
- mmu-miR-29a-3p
- mmu-miR-29c-3p
